GO term: calcineurin-NFAT signaling cascade
Species: Drosophila melanogaster
Database: Gene Ontology annotations
Description: Any intracellular signal transduction in which the signal is passed on within the cell by activation of a member of the NFAT protein family as a consequence of NFAT dephosphorylation by Ca(2+)-activated calcineurin. The cascade begins with calcium-dependent activation of the phosphatase calcineurin. Calcineurin dephosphorylates multiple phosphoserine residues on NFAT, resulting in the translocation of NFAT to the nucleus. The cascade ends with regulation of transcription by NFAT. The calcineurin-NFAT cascade lies downstream of many cell surface receptors, including G protein-coupled receptors (GPCRs) and receptor tyrosine kinases (RTKs) that signal to mobilize calcium ions (Ca2+).
Identifier: GO:0033173
Parent terms: is a calcineurin-mediated signaling
Aspect: biological process
Evidence codes: ISS sequence or structural similarity

Genes annotated directly (1):
- Wdr92 (WD repeat domain 92): involved in, ISS
